Organism: Gallus gallus
Source: Gene Ontology annotations
Aspect: biological process
Evidence codes: IBA biological aspect of ancestor; IEA electronic annotation

Genes annotated directly (3):
- ERBB3 (erb-b2 receptor tyrosine kinase 3): involved in, IEA
- ITGAV (integrin subunit alpha V): involved in, IEA
- MCL1 (MCL1 apoptosis regulator, BCL2 family member): involved in, IBA; IEA

Genes annotated directly: involved in, IBA (7):
A0A8V0ZC85, BAK1, BCL2, BCL2L1, BCL2L10, BOK, CASP2

GO term: extrinsic apoptotic signaling pathway in absence of ligand
The series of molecular signals in which a signal is conveyed from the cell surface to trigger the apoptotic death of a cell. The pathway starts with withdrawal of a ligand from a cell surface receptor, and ends when the execution phase of apoptosis is triggered.
Identifier: GO:0097192
Synonyms: extrinsic apoptotic signalling pathway in absence of ligand
Parent terms: is a signal transduction in absence of ligand; is a extrinsic apoptotic signaling pathway
